Organism: Mus musculus
Source: Enrichr library MGI Mammalian Phenotype 2017
Set type: genes associated with a phenotype

Genes (65):
Afg3l2, Agrn, Als2, Basp1, Cacna2d2, Cacnb4, Cacng2, Chat, Chrna1, Chrnb1, Chrne, Chrng, Clip3, Clp1, Col13a1, Cpeb4, Dag1, Dctn1, Dmd, Dnajc5, Dok7, Dst, Dtna, Ecel1, Ednrb,
Eef1a2, Egr2, Fbxo45, Gars1, Gas7, Gdap1, Gphn, Hspg2, Ighmbp2, Lamb2, Lgals1, Lrp4, Lrsam1, Madd, Mapt, Mmp3, Mnx1, Musk, Mycbp2, Nes, Nrg1, Pex10, Prkcq, Rab18, Ret,
Rnd3, Scn8a, Scyl1, Skor2, Slc18a3, Slc5a7, Slc6a5, Smn1, Stac3, Syne1, THUMPD3-AS1, Uchl1, Usp14, Utrn, Vapb

Set: MP:0001053 abnormal neuromuscular synapse morphology
